# nifedipine

Organism: Mus musculus
Source: DrugCentral

Targets (4):
- Ido1 (indoleamine 2,3-dioxygenase 1): pIC50 4.34; enzyme
- Ido2 (indoleamine 2,3-dioxygenase 2): pIC50 5.82; enzyme
- Kcna1 (potassium voltage-gated channel, shaker-related subfamily, member 1): blocker; pIC50 4; ion channel
- Kcna7 (potassium voltage-gated channel, shaker-related subfamily, member 7): blocker; pIC50 4.9; ion channel
